Organism: Arabidopsis thaliana
Source: Plant Cistrome DAP-seq (O'Malley et al. 2016) (part 1 of 2)
Assay: DAP-seq on native, methylated leaf genomic DNA
Peaks: 11803
Target rule: peak summit from 1,000 bp upstream to 200 bp downstream of the gene start

Genes with a peak near their start (3454):
AT5G44400, DYT1, CSLB01, AT5G49320, NAC023, AT3G46260, AT1G28650, RKD4, AT3G21650, AT4G31070, AT3G15111, AT4G15820, ST4B, AT1G58037, bZIP43, YUC8, AT2G27580, AT3G49810, AT3G52460, AT4G29420, ANNAT4, AT1G09820, SEC8, WAKL5, AT2G15740,
AT2G42900, AT1G14270, AT3G57800, HIS1-3, SMB, AT5G33421, LigB, ROC4, AT1G23510, AT3G24840, AT1G49032, AT5G03452, AT5G44300, AT5G44960, CHX14, EXPA12, AT3G53965, TRM30, AT5G64010, AT2G19890, HB-7, TRM4, LEP, AT4G13840, AGC2-1,
AT3G54130, SK13, SPP2, AT1G01170, HT1, AL2, AT3G53294, ROPGAP3, AT1G55070, AT1G19190, AT3G55160, AT3G05060, XYLT, FLA2, AT3G22072, AT1G24030, AT4G03285, MLP168, TFIIB, AT4G28150, CYP96A8, AT5G41100, AT3G47000, AT3G58250, AT4G12170,
AT1G32910, HCF106, VSR7, UGT74B1, AT1G48990, AT5G15110, AT2G45406, AT4G17245, AT3G44780, CYP79A3P, AT1G04910, CPK25, AT1G29100, AT2G37660, RLP52, AT1G73560, AT1G48195, CTL2, E13L3, MYB31, AT3G55890, ADS1, AT1G54220, AT1G34420, SPT,
AT1G67238, AT5G03944, AT3G18120, AT5G60290, AT1G73040, SNX2b, TPR5, AT3G02590, AT3G57460, AT5G43520, AT4G21300, AT1G03440, AT2G34300, TON1A, AT3G59160, TED6, CYP710A1, G4, AT2G38250, AT2G17845, AT4G24070, AT1G69860, GEX1, TDX, AT5G53960,
sks3, AT1G04340, AT1G69480, Nek7, AT5G26100, DUR, AT1G35350, AT1G66930, AT2G12475, IRX1, RMR1, CYC1BAT, AT4G02170, AT1G65780, GNA1, CFM3A, ABO6, AT1G10590, AT1G07500, AT4G19370, AT2G19750, AT5G52880, AT5G14602, IPT2, ATK3,
AT3G44100, AT4G13530, p24beta2, RLP55, AT2G41330, smB, AT2G17710, WOX10, AT1G06645, AT3G22690, PBB2, AT5G53700, AT1G02150, AT2G24420, AT1G43600, AT1G47680, AT5G41774, MYBR1, AT1G23460, AT1G21925, AT2G35470, CYP76C2, AT4G11560, CRF6, AT3G61389,
ML1, AT4G32790, AT3G25550, AT1G26200, AT5G66150, AT4G34215, AT4G08967, SRF4, AT2G15130, AT5G16880, AT5G33370, SQS2, OZF2, AT-HSFA5, AT2G40250, GCL2, AT5G37900, AT1G34480, EC1.2, AT5G54062, HGO, GLP10, UGE3, DRP4C, AT5G35950,
AGL50, PDLP7, WRKY26, AT1G70120, AT2G31390, EDA30, AT5G53380, AT5G52480, AT3G63006, AT1G05960, CYP71B34, GT13, AT3G60328, AT5G15000, AT3G44955, NP2, AT1G03730, HR4, AT5G54100, AT4G08280, AT3G51100, XIP1, RPS2, BPC6, AT5G03490,
AT3G06880, RLP20, AT4G26170, CYP78A6, AT1G49560, AT1G20070, AT2G20970, AT1G80320, ABC4, AT3G61720, MYB119, AT3G58280, AOX1C, GH9B5, PHYE, RHS14, AT1G02570, AT1G71680, AT2G36854, DRL1, AT1G34060, scpl28, AT1G08280, AT3G23255, AT5G48385,
AT1G33290, AT3G15610, AT5G63225, AT4G33370, AT3G56540, AT1G67000, UBC5, AT3G42180, emb1473, AT5G04030, AT2G42300, AT4G26582, AAE15, AT2G29300, TTG1, EDA11, GAPA-2, ATPXG2, AT5G43390, BXL2, ABCG10, NHL25, AT2G20805, AT4G25580, AT1G71280,
NYC1, AT5G54375, AT4G24440, NDT1, AT2G01480, AT5G58412, AT1G08040, AT2G22650, AT3G21400, SK10, AT1G11990, AT2G03460, AT3G47210, ACA8, AT1G58090, AT5G54090, AT3G28570, AT5G19580, ERL1, SPT1, UGT73C6, AT4G37170, AT1G60505, HMA2, AT5G25820,
VSR5, AT1G65570, AT1G68526, PIS1, TCH2, AT2G03850, AT5G57070, AT1G65230, AT3G08947, UBC30, CNGC16, AT5G64500, AT5G48210, AT2G30530, APX5, DMP7, AT1G48190, AT2G43160, AT1G64700, AT5G38490, RLP3, AT1G56300, ICK1, AT4G35670, AT2G28720,
AT2G32320, AT5G61510, AT5G38090, AT3G58410, AT2G28810, SAUR26, AT1G24580, PUM21, AT1G58120, AT3G09950, AT5G38386, AT1G72620, AT2G21210, AT4G25740, MIR399e, MIR172d, AT4G08360, AT5G01120, AT1G43630, ASL1, AT4G34220, AT2G44330, AT1G10350, HVA22A, NPX1,
AT3G01430, AT3G21290, AT1G24270, HDT4, SMP1, AT2G19280, AT4G39810, AT5G16285, AT2G31862, AT1G29570, AT3G26010, AT2G07213, AT1G76780, AT5G44950, AT5G25520, AT5G38390, AT5G01480, AT3G47540, SAUR29, HOG1, PTAC16, AT3G09540, AT2G32295, AT3G21590, AT4G37409,
ARI16, AT5G65925, AT4G11970, AT2G43261, AT1G34340, AT3G52260, AT3G21660, DGK1, AT2G37150, MYB16, DUF2, AT4G38495, DAN1, AT5G02180, AT1G50470, AT5G02140, CYP709B3, AT1G31080, AT1G52930, AT3G51265, TRFL4, DRH1, AT1G67855, AT5G25040, ACX5,
AT5G45320, AT1G73710, MIR844, AT5G52990, AT1G03670, AT1G50080, AT1G61270, CLE1, AT3G09160, AT5G11990, BZIP49, AT2G42360, AT1G01540, LAC17, AT4G18920, AT2G44400, AT4G29630, AT3G16350, AT5G19190, AT2G34030, AT2G32500, AT2G29790, AT4G02760, AT3G55650, AT1G54530,
APG8H, AT1G13640, EDD1, LPLAT2, WAK3, AT2G44320, RLP47, AT3G23350, DGS1, AT2G21960, AT1G77480, AT4G12820, AT1G20480, DL1D, AT5G40470, CYP94D1, AT1G67856, AT1G50690, MIR173, SCRL27, AT2G02720, AT4G03290, AT3G28510, AT2G12170, AT2G26130,
AT1G28040, AT3G19055, MLO14, UBP18, RLP21, AT1G78190, AT5G03668, CRF7, CDKC;1, AT3G32905, AT4G31615, AT3G45310, 5PTase12, AT4G10955, AARE, AT5G56430, AT1G29465, MTP11, AT2G05430, AT1G52910, DEP, AT2G14500, AT1G20250, AT3G16010, AT4G16745,
AT5G04800, AT1G58410, VAP27-1, FAB1B, AT1G77020, AT1G45688, AT1G57565, AT1G55460, AT3G56050, AT5G48500, GFAT, AT2G25510, AT5G57060, AT1G70960, AT3G17530, AT4G32510, AT5G07710, CYP88A3, AT5G42490, AT1G75860, AT2G33090, AT2G25120, AT1G31990, SYD, AT4G21630,
CYP86C4, AT4G11570, XPO1A, OFP4, AT3G51325, AT1G63530, IMPA-1, AT5G49350, ILL5, AT4G26880, AT3G17620, AT2G36355, AT2G21440, AT1G34490, AT5G65274, AT4G13550, AT2G44730, AT5G59230, AT1G76460, CYP96A5, AT4G29030, AT1G56400, AT2G16530, AT2G42370, FBP7,
STP12, AGL103, FRO8, AT1G30755, AT3G12775, PLA2-GAMMA, AT5G17250, AT1G30350, AT3G62320, AT5G62840, EMB175, AT4G13820, BGLU46, AT3G50290, CSLG1, PUB17, AT5G65540, AT4G21780, AT3G18670, BOR5, AT1G78940, AT1G63855, GER1, AT3G03770, PTEN1,
HSL1, AT3G11964, MBD4, AT5G14990, AT1G68410, RDUF1, AT1G74410, AT4G15960, NAC095, AT1G60700, AT2G46170, AT5G56520, ARI12, AT1G63535, HAI3, AT2G28315, AT3G20260, AT3G54450, AT3G58420, CKS, AT3G12190, AT2G31345, DOX1, BAG6, AT1G61880,
AT1G65342, AT4G29550, AT5G54865, ABCI9, AT1G06265, AT5G01940, PAC, MAP2B, BLT, AT5G48730, Hsp70-15, AT5G04000, SIS3, AT5G24040, AT4G07932, MIR399d, AT3G09510, AT3G45220, AT5G65030, AT5G54870, AT1G64680, AT5G57410, AT1G19620, AT5G52330, AT1G30890,
AT5G51110, TAS3, LHCB4.3, AT5G22850, AT1G23710, PDE345, AT3G59540, ATL63, CYP96A15, AT3G58020, AT4G11590, AT1G09176, AT5G26114, XIE, AT1G53640, CLE9, AT5G14470, TPX2, AT3G18295, AT4G31030, AT1G47885, AT3G11380, CYSB, AT3G22030, AT5G60250,
AT4G17713, AT2G15880, CESA5, AT3G30805, CDSP32, AT5G52965, AT1G07450, AT4G33860, AT1G72640, AT1G47271, AT3G10430, J2, AT1G21580, AT1G55690, AT1G16858, CAX6, PPH, AT1G21990, ASAT1, PRA1.B4, AT5G12220, AT3G59260, CYP96A11, AT1G48400, AT3G25580,
AT1G07030, CLE22, AT3G02390, AT1G29210, AT4G11690, AT5G24080, OBP4, AT2G03250, AT3G22350, ALS3, AT4G22592, FRA1, AT3G47180, AT5G14130, AT4G30040, AT4G17560, AT3G30345, EMB93, PIRL6, AT1G16905, RLK1, AT4G17990, RUXF, AT1G72645, AT5G63952,
AT4G05430, ANL2, AOX1B, AT2G24400, GMD1, EXPA10, GH9B13, SYTD, WDL1, AT4G18100, FKBP13, AT1G26916, AT4G21770, AT2G19290, AT1G77770, DBE1, AT1G15920, PLDALPHA3, AT5G65533, AT3G43750, AT5G13340, CRK12, AT3G45320, CPL2, MBD9,
AT5G64690, AT1G79570, AT5G01734, AT3G60050, AT3G11740, SHT, AT2G02900, AT2G25330, AT2G21760, AT1G11800, AT5G37050, AT1G55210, AT5G08391, DEG9, AT2G34370, ENDO5, AT4G40030, emb2726, VIM5, AT1G52680, AT1G79240, GPAT5, BG3, AT3G49725, AT3G60110,
ACYB-2, AT5G14890, CYP96A14P, AT3G19480, MFP1, AT5G60710, AT2G31990, AT2G47560, U12, AT3G20220, AT1G77930, DPE1, AT3G19230, UBP7, SS3, AT3G54440, AT1G59865, ChiC, AT4G28330, CPNIFS, XTH3, AT2G15500, AT5G55350, AT3G20280, CEN2,
ANX2, CKL6, AT1G73340, AT4G09630, FBW2, AT4G39300, AT3G47010, HEMB1, AT1G06135, AT3G20200, AT5G53635, AT5G67385, AT1G55525, AT5G60330, AT1G76630, AT1G53625, AT2G18330, AT3G51090, TES, CBL3, J3, PUP3, VCL1, AT1G45110, AT4G14840,
SARA1A, BGLU10, CIP4, AT4G02140, AT1G56150, AT2G44200, AT4G10430, SLAH1, AT1G33030, AT4G20800, AT3G58330, AT2G20030, AT1G78990, AT3G63290, chr31, AT3G25577, AT5G48510, TBL3, ERD1, VAG2, AT3G60075, AT1G66940, GulLO6, GSNAP, CESA4,
PLP5, XTR6, AT1G64920, AT2G20720, AT3G52285, AT1G69060, AT2G18196, AT1G21810, AT1G06923, AT1G71140, NTL, AT1G64010, AT5G14610, LOG5, AT5G38210, KRP6, AT4G11580, AT2G27410, MYB26, MGD1, MYB49, AT4G37510, SEC1B, AT5G03810, AT2G20360,
RAB28, HB2, AT1G17160, AT5G01150, AT4G02230, NAKR3, TET13, MOL1, AGL89, AT3G60960, AT4G27880, AT3G20850, AT5G44550, AATP1, MYB105, AT5G62440, AT2G39855, GL2, AT5G64780, AT3G05350, AT5G66070, AT3G55550, HCEF1, AT1G67160, AT5G10660,
ABCA11, AT2G39960, RPN8A, AT2G34890, AT1G29600, AT1G76980, AT5G35640, GRF8, BIO2, NFS1, AT3G21570, TAF7, AT3G23175, AT2G30850, AT3G03610, AT5G39460, AT3G24710, AT1G31935, AT5G09850, LST8-2, AT2G32280, ERH3, AT3G43990, AT5G05230, AT2G45040,
AT5G56440, PHT1;2, EXO70H1, AT5G01140, AT5G04267, AT5G38905, CAD1, AT3G45670, GBF2, AT4G35220, ABCI16, AT3G26580, MKK8, AT3G28580, AT5G04386, XTH10, AT4G38060, AT3G45390, AT1G02575, AT5G64220, AT1G42980, SAMBA, AT5G23390, AT5G59110, GTG1,
AT3G04150, CB5-C, ACHT3, AT3G09120, AT3G10440, AT5G27945, AT3G45965, AT1G53050, AT1G18360, AT3G11280, AT1G31550, AT1G50450, CIPK13, AT5G65130, NRP1, AT4G10010, RRP41, PGSIP3, CYP96A13, AT1G29720, AT1G15800, AT1G50100, AT5G24000, AGL8, AT2G01370,
YKT61, AT1G08340, AT3G05810, GSTU2, AT2G16520, AT3G52790, AT4G18490, LZF1, ATOEP16-4, RPS17, AT5G11830, AT1G20170, PHB4, AT1G28590, AT2G44130, LrgB, AT3G62840, AT4G29250, CCD8, GGR, BUG22, PLL5, AT1G26450, UGT71C4, AGL97,
AT5G57760, CIP1, AT5G12400, AT4G01810, AT4G22758, CPK31, AT2G01422, RECA2, GAMMA-VPE, AT3G27870, AT2G17760, MYB67, AT1G50890, RUG3, AT4G14370, cpHsc70-2, AT2G36540, SK6, RING1, AT4G19130, ROPGEF9, AT1G05270, AT1G63206, MTM1, BGAL9,
AT3G50640, AT1G62690, AT3G56580, AT3G24780, ILR1, AT3G04903, AT3G46340, KCS19, AT1G52770, CYP704B1, CYP96A1, AT4G30650, AT3G02710, AT3G49440, AT1G79480, DAZ2, AT3G63360, AT3G16510, CYP718, XRCC3, AT1G77150, GSTU14, AT2G42480, EPR1, HDG7,
LCR38, RPK2, AT2G40120, HA4, AT1G09190, TSO1, GDU3, TASIR-ARF, AT5G01740, UMAMIT20, ARK3, AT3G14855, AT2G20410, AT5G63690, AT1G28000, GAD5, AT3G21130, SRP2, AT3G11350, AT4G38870, EDA36, PAP22, AT1G72250, AT2G32179, AT1G14970,
AT2G43890, CDC25, AT3G04200, KLCR1, ACD2, AT5G07910, AT4G20250, ELF5A-3, AT4G10750, AT1G57720, AT3G21790, AGL56, AT1G24230, AT3G01620, AT5G42510, BSK3, AT4G09120, AT5G44345, AT1G55660, AT5G23370, CER7, AT3G60070, AT5G28237, iqd2, MEE39,
AT1G19990, CYP76C4, YSL2, AT5G62760, ILR2, MIR156h, AT2G26490, AT5G35660, AT2G34010, AT3G24830, AT5G58980, AT5G04160, DGAT3, AT5G38610, SP1L2, AT5G19870, PMT1, EXPA11, OVA5, AT4G20100, AT5G24570, RFC1, AT1G77660, SNL5, TRM18,
CASP5, MAP1B, PHT1;9, AT3G06142, AT5G42410, AT4G10480, AT2G28580, MAP65-2, HDH, CYP709B2, AT5G51370, GATA23, QUA1, CRK14, TPPH, AT5G18540, UGT87A2, AT2G46308, AT4G00840, AT2G38350, AT5G52180, ICK5, MC6, RALFL32, UGE5,
CRR41, COBL10, AT5G57960, ABCG35, NFU5, AT1G07210, AT1G54890, LON4, CERK1, MYB120, WRKY17, AT3G03847, AT1G72690, WAKL1, AT2G46490, AT3G16900, RABC2A, emb2746, GGPS2, AT5G39380, AT5G15175, AT3G54000, AT2G38800, AT5G24318, AT4G08640,
AT5G21910, AT1G30800, AT1G64330, AT5G07610, NAC052, APG5, HMGB3, AT4G36790, AT3G52830, AT5G65535, AT5G60070, AT2G43700, AT3G46920, CYP81D5, AT4G15810, KCS21, WHY1, THO1, TRM6, AT3G61825, NRPB12, AT5G03990, CCL, AT3G05950, AT3G13800,
AT4G22305, AT3G11285, AT5G42010, AT1G63560, EMB3111, AT2G21980, IRX3, AT1G19470, PIF7, RKD2, AT3G04660, AT5G12300, AT1G33500, BGLU5, CBL7, CID10, AT5G18920, AT5G27230, AT1G51035, MIOX2, AT1G32580, TSD2, AT5G02385, AT2G25735, CDC20.4,
AT2G34540, AT3G59840, LCBK1, AT4G18230, XGD1, AT3G57420, CYL1, AT1G35330, AT3G18840, LBO1, AT5G67410, AT3G53040, SKIP1, PKS1, AT2G31945, ELF4-L1, BIGYIN, AT2G32910, AT2G40910, HIR2, ROP1, GUT2, AT5G18910, AT1G53660, RGTA2,
AT1G70250, AT4G00342, AT2G35215, NF-YB1, AT3G18180, AT5G37210, TET14, AT1G29640, AT3G61820, AT3G45400, AT1G05510, AT1G68700, AT5G48940, HAC2, AT3G13780, AT3G49990, AT2G05635, RALFL24, AT4G10360, AT5G13810, OTP86, ATPMEPCRD, AT1G20760, AT1G09300, AT5G57080,
PIPK11, AT5G67640, SEN2, AT1G58170, CAM3, AT2G25500, SVL4, QKY, RABE1c, BIR6, AT3G05570, NdhT, AT1G28880, AT1G27090, MO1, AT3G55190, NAC053, AT2G19920, SNC1, AT2G25050, bZIP42, AT4G27875, AT1G76892, RTM3, AT4G12940,
AT5G40690, AT5G44375, AT5G40510, FSD3, ATSAC1B, AT1G57630, AT1G26680, AT3G24250, AT1G80245, AT2G02970, AT1G32920, AT2G42910, SK21, AT2G28540, MSRB7, AT1G04380, AT5G27010, AT5G55980, U49.1, SERAT2;1, AT4G12115, AT1G21680, AT1G28860, AT2G37840, AT3G21210,
AT1G49180, AT1G62820, AT3G50990, AT2G32600, AT3G01570, AT1G47578, AT2G30180, AT5G16940, DRP4A, AT2G44260, AT1G70030, AT1G34575, STV1, AT3G07070, AT1G27270, AT2G18721, AT5G22190, AT4G09100, AT4G33467, AT3G02430, AT5G44970, AT5G53490, AT2G32470, ARF14, AT2G29250,
AS2, RR16, AT5G09770, AT1G44094, AT1G16680, AT5G40450, NF-YB3, IRE1A, GTE3, AT4G10420, AT1G51410, AT1G26170, DEG4, SCPL7, AT4G28430, AT1G73950, AT2G18100, AT4G33820, AT2G05060, AT3G51360, VLN4, AT5G25470, AT3G44784, AT3G28610, AT3G27860,
AT2G42485, AT5G24840, AT1G62320, AT1G13485, AT1G02550, PMDH2, AT2G32905, AT4G23580, HEMA3, CNGC19, AT4G25180, GATB, AT3G23760, AT1G12850, AT1G49350, AT5G67040, CPK5, C/VIF1, Phox3, AT5G51840, AOC1, emb2731, EMB1674, AT1G30080, AT4G38500,
C2, ATLIG4, BCS1, AT1G26650, AT3G57850, EMB3006, AT1G32140, hemf2, AT2G48075, AT3G49051, OPR2, AT4G12735, AT1G16000, AT4G26350, AT4G31330, BRH1, TSPO, AT5G01070, AT5G20181, AT2G41600, AT1G29370, AT5G49900, PAM68, CRF8, CRK36,
AT3G04600, AT3G44190, AT2G05632, XTH18, AT1G33840, AT2G24390, AT3G45500, RAC10, AT4G03630, AT5G59055, AT2G29360, CRK30, AT5G24390, AT4G26225, WIH3, AT5G27238, AT2G20515, AT5G15740, GNL2, AT3G15960, ERD7, AT1G20750, CESA9, POLGAMMA1, AT1G26380,
AT5G54130, EMB2758, AT1G65710, BCAT-1, AT3G27540, PUP6, APC6, AT5G45360, AT3G59455, AT2G30942, FLA12, AT1G22660, AT1G16770, UNE17, AT1G77932, AT1G62770, AT3G59330, AT4G14103, AT1G01453, AT3G58220, BT1, AT5G16420, FUT11, AT3G08943, HSBP,
AFO, AT5G13917, ftsh10, AT1G61710, RABB1a, APK2A, AT2G35430, AT3G21320, CPK29, CYP86C1, AT2G44360, AT4G36560, AT3G50764, GAUT2, AT1G11520, TUB4, AT3G58440, ABCA6, AT3G10526, AT1G67410, AT5G57720, AT4G16920, AT4G32080, AT1G02670, AT1G30750,
AT3G04270, CRK23, LIL3:2, RCAR1, AT3G56350, AT5G60730, MAP70-5, AT2G03955, AT3G46901, MIR158a, AT4G01610, PERK11, AT5G27400, AT1G09870, AT5G10110, AT1G29520, AT1G75260, AT5G49640, AT4G08895, AT4G33380, AT3G01572, AAC3, CRF5, AT5G15750, CML30,
IMPA-5, AT3G60340, AT5G54410, EMB2816, AT3G08740, AT2G34238, TPPG, AT3G16851, AT1G11240, AT3G12440, NTL8, IDA, AT2G36440, AT1G21340, AT3G43850, AT4G03620, AT1G07190, AT1G71250, AT4G39110, AT1G30440, AT1G33480, TOP1BETA, AT5G03480, AT4G21700, HBT,
GHR1, AT5G05910, AT4G19820, AT3G12540, AT4G11680, AT3G61790, MYB84, IQD26, AT2G45750, WRKY20, RABE1e, AT3G19508, DRT112, AT3G57720, SK42, AT4G15040, AT2G34380, NAC010, AT4G22265, PEX11D, PSF2, MT1C, AT2G35030, AT4G29690, U1A,
AT5G28010, INP1, AT1G10530, HDA18, AT2G29800, AT2G34240, sks14, IRX9, AT4G37900, GLYI8, FRL1, AT1G50220, SDRB, AT4G33280, LPA66, ENODL20, AT4G31240, AT2G32560, AT1G65830, AT3G60780, HAF01, AT4G33970, OPT5, AT2G33190, HCF173,
SNOR37-2, AT5G04790, AT4G31248, AT3G19235, FACT, AT2G39020, AT2G29860, SGR2, AT1G72590, EXPA8, AT1G08790, VAMP714, AT4G09440, AT3G08520, FRS1, AT5G41780, AT1G16705, RTFL9, HS1, AT5G54450, AT5G08250, AT1G23810, NHD1, AT1G01471, AT3G13403,
AT1G64050, AT3G46870, AT1G69990, AT5G56452, SPL5, AT3G52302, TPS10, RPT4A, CXE18, CEP1, AT1G67520, AT3G63003, AT5G61590, CPK16, AT1G14250, AT5G39480, AT4G21250, AT3G02650, AGP19, AT5G56980, SHH1, AT1G07705, AT2G35070, DIR6, AT1G26180,
AT5G38270, NAC042, CIPK17, AT1G27700, AT5G39200, AT1G17620, AT2G19080, GSTU25, AT1G24430, AT5G54420, MPK3, FRS12, RPS14, AT2G31130, PPa5, LOG1, AT1G03960, PDE247, AT3G46710, AT3G21120, MIF3, AT5G57815, AT4G30310, AT4G29560, HA8,
AT3G17265, ATL1F, ML3, AT5G46460, AT5G48060, GolS4, AT3G02420, AT4G22485, AT5G52580, AT4G23915, AT5G18030, AT3G01316, AT3G12860, DIN10, AT5G19860, AT2G18190, LAS, ALMT6, AT3G50400, AT3G47080, AT3G56510, AT5G61890, VTC5, MEE69, AT5G26130,
AT5G24350, AT5G64450, MC9, AT2G46230, AT5G51180, BETA-OHASE 2, AT2G39790, AT3G20430, AT4G14100, PYL13, AT5G37920, AT4G26280, AT3G53890, AT1G64255, AT2G44175, ARI10, AT4G17210, SAL2, AT3G50210, AT1G13050, AO4, AT3G06750, ECT1, AT3G22720, AT3G63095,
AT1G63100, AT4G10507, AT4G28990, NAC041, MC5, AT3G48450, AT1G69790, AT1G78520, YLMG1-2, MAMI, AT4G28450, AT3G13140, CARA, NFD4, AT1G34570, TXND9, IQD30, AT2G24410, VCS, AT1G44085, AT3G58400, AT4G35985, AT2G26440, NAC064, TRP1,
AT5G64980, AT2G02660, AT5G46105, AT2G04410, AT4G00780, SIP4, DML1, AT2G24380, AT3G60410, AT3G53940, AT3G46800, AT3G05741, AT1G26410, NADP-ME3, ABCG5, AT1G49290, AT3G04990, AT2G41200, RLP36, AT5G03510, AT1G18486, RRA1, AT5G60000, AT1G72130, AT5G38070,
AT4G08730, AT3G52350, AT5G23600, GLR2.3, AT1G62045, AT1G20030, AT2G40980, PRXR1, BLH11, AT1G72140, AT5G20440, AT1G34050, AT1G02540, CYP705A4, AT1G48220, AT5G61390, SNRK2.5, AT1G01390, AT4G20200, CA2, AT1G33710, AT2G15695, AT3G27630, AT2G05580, SEC15A

Regulon: NAC045 binding targets
Family: NAC
Product: NAC domain containing protein 45
GEO sample: GSM1925549
